# p38MAPK cascade

Organism: Candida dubliniensis CD36
Source: Gene Ontology annotations
Aspect: biological process
Evidence codes: IEA electronic annotation

A MAPK cascade containing at least the p38MAPK (MAPK14) MAP kinase, or Hog1 in yeast. It starts with the activation of a MAP3K, and the consecutive activation of a MPK2K and of p38MAPK. The cascade can also contain an additional tier: the upstream MAP4K. The kinases in each tier phosphorylate and activate the kinases in the downstream tier. The p38MAPK cascade is activated by stress signals, including hyperosmolarity, as well as by G protein-coupled receptors, growth factors, and cytokines, and results in cellular responses such as cell proliferation, cell differentiation, apoptosis and inflammation.

Genes annotated directly (3):
- CD36_11630 (uncharacterized protein): acts upstream of or within, IEA
- HOG1 (mitogen-activated protein kinase): acts upstream of or within, IEA
- SSK2 (mitogen-activated protein kinase kinase kinase): acts upstream of or within, IEA

Identifier: GO:0038066
Synonyms: p38 cascade; p38 MAPK cascade
Parent terms: is a MAPK cascade
